ZNF506 (zinc finger protein 506)
Homo sapiens, DoRothEA, low-confidence levels D and E

Confidence scale: A (highest, curated) to E (lowest, predicted from motifs or co-expression)

Confidence E, positive mode of regulation (340):
ABCD4, AGAP4, AGK, AGO3, AHSA2P, AKAP17A, AKT2, ALG13, AMT, ANKAR, ANKRD10, ANKZF1, ARGLU1, ARHGAP15, ARHGAP17, ARL17A, ASB3, ATAD2B, ATG12, ATXN2, ATXN3, B3GAT2, BBS1, BGLAP, BRF1,
C12orf76, C15orf40, C2orf92, C6orf163, C8orf44, CARINH, CATSPERH, CBFA2T2, CCDC180, CCDC30, CCDC66, CCNT2, CDC16, CDK13, CDRT4, CENPP, CEP43, CEP44, CEP95, CFAP298, CFAP70, CHKB, CHMP4A, CLEC2D, CLEC4A,
CLK1, CLK3, CNOT2, CNTROB, COA1, COG7, CRBN, CRLF3, CRTC2, CSAD, DCP2, DCST2, DDX55, DGKE, DIDO1, DMTF1, DONSON, DPH7, DYNLT2, E2F5, ECHDC2, EFCAB13, EFHC1, ELK4, ELP2,
EPCIP, EPM2AIP1, ERCC5, ETNK1, EZH1, FAM111A, FAM149B1, FANCL, FBXL20, FCHSD1, FGFR1OP2, FNTA, GATAD1, GGA2, GNRH1, GOLGA6L9, GOLGA8A, GPBP1, GSDMB, GSG1, H2BC26, HBA2, HERC4, HMBOX1, HNRNPD,
HNRNPH1, HSD17B7, HYCC2, HYPK, IFT20, IKBKB, IKZF5, INTS4, INVS, JMJD7-PLA2G4B, KATNBL1, KCTD13, KHDC4, KIAA1328, KIF27, KLC1, KMT5C, KRABD5, LEAP2, LMBR1L, LRCH3, LRIG2, LRRC37A, LRRC37A2, LRRC37B,
LUC7L, LUC7L3, MALT1, MAPK8IP3, MATR3, MBTD1, MDM4, MED12, MEF2B, METTL3, MICA, MIPOL1, MITD1, MLLT6, MOV10, MRNIP, MSANTD2, MSS51, MTERF2, MTF2, MTMR3, N4BP2L1, N4BP2L2, NADSYN1, NAPB,
NARF, NPHP3, NPIPA1, NPIPB11, NPIPB3, NPIPB4, NPIPB5, NPRL2, NSUN6, NUMB, ODF2L, ODR4, OFD1, OGT, OPHN1, OSBPL2, PABIR3, PABPN1, PAN3, PAXBP1, PCGF3, PDE7A, PHF11, PIAS2, PKD2L2,
PLGLB1, PNISR, PNN, POGZ, POLG2, POLR2F, PPP1R3E, PPWD1, PRPF3, PRPF38A, PRPF39, PRPSAP1, PRR3, PRR4, R3HDM2, RAB2B, RAPGEF6, RASA2, RBM12B, RBM14-RBM4, RBM33, RBM34, RBM39, RBM4, RBM5,
RBM6, RDH16, RHD, RNF114, RNF44, RPAIN, RSRC2, RSRP1, RUFY2, S100PBP, SARNP, SENP5, SETD5, SFI1, SGIP1, SLC23A1, SLC25A27, SLC25A29, SLC35E2B, SLC4A1, SMG9, SPATA6, SPDYA, SPIN2A, SRSF1,
SRSF5, SS18L1, STAMBPL1, STARD3, STX16, SYMPK, TAFAZZIN, TAS2R20, TAS2R5, TBC1D3B, TBX19, TDRD3, THOC1, THUMPD2, TIAL1, TLDC2, TRA2A, TRAF1, TRAPPC2, TRIM27, TRIM52, TRIM73, TRMT10B, TRMT13, TRMU,
TTC14, TTC17, TTC21A, TTLL3, TUBE1, TVP23C, U2AF1, UBA6, UBAP1L, UBN2, UPF3B, UQCRFS1, WDR27, WDR33, WDR59, XPA, XPNPEP3, XRCC3, ZBTB25, ZBTB8B, ZC3H8, ZCCHC8, ZFC3H1, ZFP14, ZKSCAN1,
ZMYM5, ZMYM6, ZNF133, ZNF140, ZNF141, ZNF160, ZNF182, ZNF207, ZNF224, ZNF226, ZNF227, ZNF248, ZNF250, ZNF253, ZNF254, ZNF26, ZNF260, ZNF274, ZNF283, ZNF347, ZNF397, ZNF431, ZNF44, ZNF445, ZNF451,
ZNF493, ZNF512, ZNF514, ZNF525, ZNF529, ZNF540, ZNF546, ZNF548, ZNF556, ZNF558, ZNF571, ZNF577, ZNF585A, ZNF587, ZNF615, ZNF621, ZNF630, ZNF638, ZNF678, ZNF680, ZNF692, ZNF700, ZNF708, ZNF721, ZNF736,
ZNF76, ZNF780B, ZNF785, ZNF789, ZNF791, ZNF793, ZNF808, ZNF814, ZNF83, ZNF84, ZNF841, ZNF875, ZNF90, ZNF91, ZSCAN9
